Premature separation of centromeric heterochromatin
Homo sapiens, Human Phenotype Ontology gene annotations

Identifier: HP:0003616
Parent terms: is a Premature chromatid separation

Genes with this phenotype in their diseases (1):
- ESCO2 (establishment of sister chromatid cohesion N-acetyltransferase 2): Roberts-SC phocomelia syndrome (OMIM:268300)
